Organism: Canis lupus familiaris
Source: Gene Ontology annotations
Aspect: molecular function
Evidence codes: IBA biological aspect of ancestor; IEA electronic annotation

Genes annotated directly (1):
- FECH: enables, IEA; IBA

GO term: protoporphyrin ferrochelatase activity
Catalysis of the reaction: heme B (protoheme) + H+ = Fe(2+) + protoporphyrin IX.
Identifier: GO:0004325
Synonyms: ferro-protoporphyrin chelatase activity; protoheme ferro-lyase (protoporphyrin-forming); protoheme ferro-lyase activity; protoheme ferrolyase activity
Parent terms: is a lyase activity
